intrinsic component of mitochondrial inner membrane (GO:0031304)
Saccharomyces cerevisiae, YeastEnrichr library GO Cellular Component 2018

Set type: genes annotated to a Gene Ontology cellular component

Genes (30):
COA1, MGM1, MPC3, MRX19, RCF1, TIM23, TIM17, COX18, MPC2, COQ2, AIM24, FMP30, COA3, RCF2, CIR2, INA22, PET100, FMP25, PSD1, TPC1, MPC1, PNT1, YME2, MIA40, PIC2,
MIR1, PET191, QRI5, PET122, INA17
